# Cholelithiasis

Organism: Homo sapiens
Source: Harmonizome dataset DisGeNET Gene-Disease Associations
Set type: disease
Association: gene-disease associations curated from genetic association studies
Measurement: genetic association by data aggregation from genome-wide association and other genetic association studies

Presence or formation of GALLSTONES in the BILIARY TRACT, usually in the gallbladder (CHOLECYSTOLITHIASIS) or the common bile duct (CHOLEDOCHOLITHIASIS). (Experimental Factor Ontology, EFO_0004799)

Genes (241):
SLCO1A2, SHBG, GGTLC1, CCR5, IL6, CXCL16, SGCZ, CDHR5, TPI1, ADIPOQ, CLDN2, ASPG, JMJD1C, HIRA, NPC1L1, TBL2, SLCO6A1, TBX1, XPC, SMAD4, VIPR1, OR10A4, MUC2, MECP2, RBP4,
FEN1, BPGM, IL1RN, IL18, KRT18, ALDOA, CRP, ABCB4, RREB1, LIMK1, PEX19, MAP2K5, NR1H4, LDLR, APOE, HIF1A, NR1H3, APOC1, RNASEL, HNF4A, LRPAP1, IL1B, LRP2, GPX3, EGF,
STX12, UGT1A8, OGG1, UGT1A5, APOBEC1, CCK, MMP2, GCG, GPX1, ADRB3, HBA2, APEX1, FGF19, ABCC2, BLVRA, SMUG1, ELN, MAP3K8, ZNF28, ANK1, BAZ1B, LEP, ENG, PTGS2, GNE,
TP53, LCN2, ACAT2, DPEP1, PLA2G2A, SLC10A2, RETN, SPTA1, DACH1, NAT2, FABP6, PNPLA3, UGT1A6, FABP2, TLR4, CETP, SHH, MC4R, XPR1, SPTB, TMEM114, PPARG, LOC101060233, FRMD4A, MUC5AC,
SLCO1B1, LIX1, CHD1L, CA10, UGGT1, EHMT1, SLC11A1, CYP17A1, ARVCF, ATP11A, CD36, GLP1R, ADCYAP1, UGT1A1, GTF2IRD1, ST8SIA4, PCSK9, PPARGC1A, UGT1A10, LEPR, ABCG2, POT1, ABCB1, HMGB1, CLIC1,
PPARGC1B, UFD1, ALB, APC, ABCB11, GNA14, OPN1MW, ESR2, SPINK1, ABCG8, CLDN3, MMP9, SERPINA1, CAT, OPN1MW2, MYO10, GPR35, AR, SLC4A1, PKLR, GDF2, PFKM, APOB, HHEX, CR1,
EPB42, HMOX1, HBA1, TNC, SPP1, SMPD1, CTLA4, TNF, CDK4, MBNL1, ACVRL1, ESR1, TGFB1, DDX53, GPT, XRCC1, GTF2I, HMGCR, SEC24C, GPER1, PLA2G10, SERPINB5, FMO3, UGT1A4, UGT1A9,
HLA-A, CLIP2, TRAF3, TCF4, NRXN3, MUC1, UROS, GYPC, TLR2, GLP2R, LOC102724197, MST1, COMT, G6PD, SEC23B, CYP7A1, GUSB, UGT1A3, S100A8, AIRE, CDX2, FGFR4, FECH, DMPK, TANC1,
GCGR, HMCN1, SULT1E1, CYP8B1, SLC35A2, ZGLP1, SST, IL10, BAZ2B, SOD1, SLC10A1, ABCG5, UGT1A7, SORT1, ARSA, NOS2, SH2D4B, IL13, CCL28, GSTT1, MICA, IFIH1, SLC51B, FAIM2, ABCC3,
HK1, HBB, CCKAR, SLC22A7, MYPN, EPB41, EGFR, GSTK1, CYP27A1, GSTM1, RFC2, GP1BB, RPL4, BMF, VEGFA, L3MBTL4

Link: https://www.disgenet.org/browser/0/1/0/C0008350
